# Calabro syndrome

Organism: Homo sapiens
Source: Enrichr library Rare Diseases GeneRIF Gene Lists
Set type: genes associated with a disease
Resource: https://www.ncbi.nlm.nih.gov/gene/about-generif

Genes (12):
- CRP (C-reactive protein)
- DLX3 (distal-less homeobox 3)
- FMO3 (flavin containing dimethylaniline monoxygenase 3)
- NOS2 (nitric oxide synthase 2)
- NOS3 (nitric oxide synthase 3)
- NPPB (natriuretic peptide B)
- PTPN11 (protein tyrosine phosphatase non-receptor type 11)
- RAF1 (Raf-1 proto-oncogene, serine/threonine kinase)
- SCN5A (sodium voltage-gated channel alpha subunit 5)
- SMC1A (structural maintenance of chromosomes 1A)
- TNFRSF11B (TNF receptor superfamily member 11b)
- TP63 (tumor protein p63)
